# postsynaptic specialization

Organism: Xenopus tropicalis
Source: Gene Ontology annotations
Aspect: cellular component
Evidence codes: IBA biological aspect of ancestor

A network of proteins within and adjacent to the postsynaptic membrane. Its major components include neurotransmitter receptors and the proteins that spatially and functionally organize them such as anchoring and scaffolding molecules, signaling enzymes and cytoskeletal components.

Genes annotated directly: is active in, IBA (5):
dlgap1, dlgap3, dlgap4, dlgap2, gphn

Further genes annotated to more specific terms (141):
- shisa9 (shisa family member 9)
- grik1 (glutamate receptor, ionotropic, kainate 1)
- srcin1 (SRC kinase signaling inhibitor 1)
- camk2g (calcium/calmodulin dependent protein kinase (CaM kinase) II gamma)
- ctnnd2 (catenin delta 2)
- cacng7 (calcium channel, voltage-dependent, gamma subunit 7)
- nlgn4x (neuroligin 4 X-linked)
- grin2a (glutamate receptor, ionotropic, N-methyl D-aspartate 2A)
- nlgn2 (neuroligin 2)
- add2 (adducin 2)
- iqsec3 (IQ motif and Sec7 domain 3)
- grm1 (glutamate receptor, metabotropic 1)
- lrrc4c (leucine rich repeat containing 4C)
- cacna1c (calcium channel, voltage-dependent, L type, alpha 1C subunit)
- arhgef9 (Cdc42 guanine nucleotide exchange factor 9)
- adcy8 (adenylate cyclase 8 (brain))
- mapkapk2 (MAPK activated protein kinase 2)
- dlg4 (discs, large homolog 4)
- negr1 (neuronal growth regulator 1)
- gria4 (glutamate receptor, ionotropic, AMPA 4)
- gsg1l (GSG1 like)
- dnm1 (dynamin 1)
- dbnl (drebrin like)
- lrfn2 (leucine rich repeat and fibronectin type III domain containing 2)
- fmr1 (fragile X messenger ribonucleoprotein 1)
- igsf21 (immunoglobin superfamily member 21)
- prr7 (proline rich 7 (synaptic))
- dnajc6 (DnaJ heat shock protein family (Hsp40) member C6)
- insyn1 (inhibitory synaptic factor 1)
- grik3 (glutamate receptor, ionotropic, kainate 3)
- shisa8 (shisa family member 8)
- dlg1 (discs, large homolog 1)
- neto1 (neuropilin and tolloid like 1)
- homer2 (homer scaffold protein 2)
- grik2 (glutamate receptor, ionotropic, kainate 2)
- gopc (golgi-associated PDZ and coiled-coil motif containing)
- grin1 (glutamate ionotropic receptor NMDA type subunit 1)
- slitrk1 (SLIT and NTRK like family member 1)
- abhd17b (abhydrolase domain containing 17B)
- dbn1 (drebrin 1)
- gria3 (glutamate receptor, ionotropic, AMPA 3)
- elfn2 (extracellular leucine-rich repeat and fibronectin type III domain containing 2)
- lrrc7 (leucine rich repeat containing 7)
- gria1 (glutamate receptor, ionotropic, AMPA 1)
- rtn3 (reticulon 3)
- plppr4 (phospholipid phosphatase related 4)
- syndig1 (synapse differentiation inducing 1)
- neurl3 (neuralized E3 ubiquitin protein ligase 3)
- camk1 (calcium/calmodulin-dependent protein kinase I)
- grin2d (glutamate receptor, ionotropic, N-methyl D-aspartate 2D)
- nhsl1 (NHS like 1)
- abhd17a (abhydrolase domain containing 17A)
- adam22 (ADAM metallopeptidase domain 22)
- camk2b (calcium/calmodulin dependent protein kinase (CaM kinase) II beta)
- opcml (opioid binding protein/cell adhesion molecule-like)
- add3 (adducin 3)
- cacng4 (calcium channel, voltage-dependent, gamma subunit 4)
- shank2 (SH3 and multiple ankyrin repeat domains 2)
- mpdz (multiple PDZ domain protein)
- neto2 (neuropilin and tolloid like 2)
- sh2d5 (SH2 domain containing 5)
- ntrk2 (neurotrophic receptor tyrosine kinase 2)
- dnm2 (dynamin 2)
- klhl17 (kelch like family member 17)
- cacng2 (calcium channel, voltage-dependent, gamma subunit 2)
- ptprd (protein tyrosine phosphatase receptor type D)
- cpeb3 (cytoplasmic polyadenylation element binding protein 3)
- lrrc4b (leucine rich repeat containing 4B)
- grik5 (glutamate receptor, ionotropic, kainate 5)
- neurl1 (neuralized E3 ubiquitin protein ligase 1)
- shisa6 (shisa family member 6)
- ppp1r9a (protein phosphatase 1 regulatory subunit 9A)
- clstn3 (calsyntenin 3)
- igsf9b (immunoglobulin superfamily member 9B)
- dtnbp1 (dystrobrevin binding protein 1)
- atp2b2 (ATPase plasma membrane Ca2+ transporting 2)
- grin2c (glutamate receptor, ionotropic, N-methyl D-aspartate 2C)
- grin2b (glutamate receptor, ionotropic, N-methyl D-aspartate 2B)
- sorcs2 (sortilin-related VPS10 domain containing receptor 2)
- lin7c (lin-7 homolog C)
- ppp1r9al (protein phosphatase 1 regulatory subunit 9A like)
- eps8 (epidermal growth factor receptor pathway substrate 8)
- LOC101734770 (mucin-2-like)
- lingo1 (leucine rich repeat and Ig domain containing 1)
- camk2d (calcium/calmodulin dependent protein kinase (CaM kinase) II delta)
- camk2a (calcium/calmodulin dependent protein kinase (CaM kinase) II alpha)
- sorcs3 (sortilin-related VPS10 domain containing receptor 3)
- gper1 (G protein-coupled estrogen receptor 1)
- crnkl1 (crooked neck pre-mRNA splicing factor 1)
- homer3 (homer scaffold protein 3)
- lrrc1 (leucine rich repeat containing 1)
- ube3b (ubiquitin protein ligase E3B)
- rtn4 (reticulon 4)
- cacng8 (calcium channel, voltage-dependent, gamma subunit 8)
- adgra1 (adhesion G protein-coupled receptor A1)
- usp8 (ubiquitin specific peptidase 8)
- adgrb1 (adhesion G protein-coupled receptor B1)
- homer1 (homer scaffold protein 1)
- dlg2 (discs large homolog 2)
- ncs1 (neuronal calcium sensor 1)
- sigmar1 (sigma non-opioid intracellular receptor 1)
- iqsec1 (IQ motif and Sec7 domain 1)
- cacng3 (calcium channel, voltage-dependent, gamma subunit 3)
- mapkapk5 (mitogen-activated protein kinase-activated protein kinase 5)
- grik4 (glutamate receptor, ionotropic, kainate 4)
- scrib (scribbled planar cell polarity protein)
- dagla (diacylglycerol lipase, alpha)
- elfn1 (extracellular leucine-rich repeat and fibronectin type III domain containing 1)
- nlgn1 (neuroligin 1)
- inpp4a (inositol polyphosphate-4-phosphatase type I A)
- arhgap44 (Rho GTPase activating protein 44)
- arhgap33 (Rho GTPase activating protein 33)
- insyn2a (inhibitory synaptic factor 2A)
- lrrc4 (leucine rich repeat containing 4)
- clstn2 (calsyntenin 2)
- cacng5 (calcium channel, voltage-dependent, gamma subunit 5)
- ppp1r9b (protein phosphatase 1 regulatory subunit 9B)
- gria2 (glutamate receptor, ionotropic, AMPA 2)
- iqsec2 (IQ motif and Sec7 domain 2)
- slitrk3 (SLIT and NTRK like family member 3)
- pick1 (protein interacting with PRKCA 1)
- grin3b (glutamate receptor, ionotropic, N-methyl-D-aspartate 3B)
- clstn1 (calsyntenin 1)
- add1 (adducin 1)
- ntm (neurotrimin)
- dedd2 (death effector domain containing 2)
- tanc1 (tetratricopeptide repeat, ankyrin repeat and coiled-coil containing 1)
- pten (phosphatase and tensin homolog)
- grid1 (glutamate receptor, ionotropic, delta 1)
- erbin (apurinic/apyrimidinic endodeoxyribonuclease 1)
- shisa7 (shisa family member 7)
- abhd17c (abhydrolase domain containing 17C)
- eef2k (eukaryotic elongation factor 2 kinase)
- grik5l (glutamate ionotropic receptor kainate type subunit 5 like)
- shank3 (SH3 and multiple ankyrin repeat domains 3)
- arhgap32 (Rho GTPase activating protein 32)
- grid2 (glutamate receptor, ionotropic, delta 2)
- tmem108 (transmembrane protein 108)
- grin3a (glutamate receptor, ionotropic, N-methyl-D-aspartate 3A)
- grm5 (glutamate receptor, metabotropic 5)
- shank1 (SH3 and multiple ankyrin repeat domains 1)

Identifier: GO:0099572
Parent terms: is a organelle; part of postsynapse
Child terms with annotated genes: postsynaptic density (139); postsynaptic specialization, intracellular component (2); postsynaptic specialization membrane (65)
